Organism: Canis lupus familiaris
Source: miRDB v6.0
Method: targets predicted by MirTarget, scored from 50 to 100; a score above 80 is most likely real

Predicted targets, score 80 to 90 (67):
WNT2B, SMARCD2, MET, TANC2, LARP4, PDK1, RNF38, BLCAP, RBBP8, RTCA, CNOT7, ARHGAP12, LRP8, THSD7A, OTUD3, NEK1, ATG16L1, WNK1, PPARG, LOC482454, WEE1, CLCN5, EPC2, SYT6, AGO1,
BAG5, NSD3, VPS37A, WDFY3, LDLR, PTP4A1, PDLIM4, SLFN14, DCBLD2, CTNNA3, FOSL2, TLCD3A, RFX7, ZFYVE9, RFX2, CLCN3, G0S2, PAK6, UBXN2B, MFSD6, FOSL1, JARID2, ING2, MBNL1, ADAMTS20,
RNF216, SRSF2, UBL3, LOC100685822, PXK, THOP1, ATP6V1B2, FOXF2, TOGARAM1, ANKIB1, CD36, C28H10orf88, CAMTA1, MB21D2, MLLT6, LMLN, KLF3

Predicted targets, score 90 to 100 (45):
PCSK2 ABRAXAS2 CEP170 ENPP5 SNX2 MID1IP1 ZBTB4 MYBL1 LDAF1 TBL1XR1 CCDC126 INSIG1 ACVR1 PAN3 JADE1 TAPT1 CD302 MPHOSPH9 DDX6 ST18 SYBU SLC6A6 HHIP APPL1 DGKE
ACBD5 PURA FMR1 SLMAP STX7 STIM2 RAP2C GJA1 KIAA1191 SERINC3 PRUNE2 DDHD2 ULK2 SLAIN1 CPEB1 ACSL4 SH3D19 LONRF3 SEL1L3 CFL2

Transcript models since retired from RefSeq, score 80 or more (259):
XM_014122059, XM_014120873, XM_005623379, XM_014118210, XM_014113891, XM_014122058, XM_005634581, XM_014108339, XM_014122072, XM_014107565, XM_014116396, XM_005619519, XM_005628218, XM_005624237, XM_005624238, XM_014114778, XM_014121701, XM_536887, XM_005634003, XM_014122210, XM_005632013, XM_014114959, XM_005625992, XM_014108329, XM_014121920,
XM_005626812, XM_005627415, XM_014118818, XM_005630890, XM_014108291, XM_005636171, XM_014110568, XM_861130, XM_014122062, XM_014109258, XM_005620447, XM_014116166, XM_005616980, XM_014110980, XM_014120865, XM_005632014, XM_014122073, XM_014122060, XM_005634577, XM_005640381, XM_014120706, XM_005629935, XM_857127, XM_005621835, XM_014122065,
XM_003640232, XM_005630892, XM_014121436, XM_014120707, XM_534280, XM_014115239, XM_014116403, XM_014117678, XM_532310, XM_014108342, XM_014120421, XM_014106889, XM_005621830, XM_014114574, XM_005641817, XM_005634586, XM_005640195, XM_005629496, XM_014108340, XM_005634848, XM_014110382, XM_005619520, XM_005616979, XM_005639335, XM_014112455,
XM_005633766, XM_014118487, XM_536035, XM_005616776, XM_005618105, XM_014117980, XM_014115243, XM_014108331, XM_005624236, XM_014117462, XM_005630888, XM_005618104, XM_005628506, XM_005621808, XM_005621834, XM_005616777, XM_005617835, XM_535606, XM_014115698, XM_014119390, XM_005622216, XM_014118936, XM_014118819, XM_538509, XM_005631051,
XM_014122068, XM_014119169, XM_014122063, XM_003433309, XM_014119551, XM_005618102, XM_014113893, XM_005626811, XM_014108419, XM_005630889, XM_005619521, XM_014122074, XM_014115244, XM_014115029, XM_014108333, XM_014118816, XM_005641246, XM_005640228, XM_014112654, XM_005632012, XM_005630655, XM_014120136, XM_014107909, XM_005629495, XM_014114309,
XM_014108334, XM_014114774, XM_014120704, XM_005630887, XM_005621871, XM_005632994, XM_014112459, XM_005624234, XM_005618648, XM_014122827, XM_014108328, XM_014120099, XM_014121411, XM_005638236, XM_005626816, XM_014117861, XM_005632011, XM_014108325, XM_850902, XM_005618387, XM_005626815, XM_014117461, XM_005634579, XM_014108335, XM_005618107,
XM_014109256, XM_005628505, XM_005631807, XM_005618389, XM_014119389, XM_014119546, XM_549615, XM_014112208, XM_014114775, XM_014111758, XM_014110455, XM_005630639, XM_003434127, XM_014111561, XM_005622217, XM_014113199, XM_005641352, XM_014118815, XM_014119392, XM_005634585, XM_014121702, XM_005620448, XM_005618106, XM_014118814, XM_844926,
XM_014109257, XM_005617876, XM_005628215, XM_014114195, XM_014115238, XM_014117503, XM_545567, XM_005630656, XM_005619524, XM_003640029, XM_014122067, XM_005618100, XM_005637968, XM_014110064, XM_005617273, XM_014120730, XM_005631982, XM_014113895, XM_014107910, XM_005619523, XM_005626810, XM_014122066, XM_545071, XM_861842, XM_014106386,
XM_014109262, XM_005631305, XM_014114804, XM_005638026, XM_005639941, XM_845104, XM_014119552, XM_014121437, XM_014115237, XM_014117504, XM_014114958, XM_005617274, XM_014114776, XM_005634584, XM_005618099, XM_005634583, XM_014108326, XM_014107911, XM_014106856, XM_014109259, XM_005631052, XM_014120864, XM_014118817, XM_014108345, XM_014120427,
XM_005625130, XM_005630893, XM_005637761, XM_005641353, XM_005634582, XM_014113708, XM_014120708, XM_014107566, XM_005615833, XM_014109254, XM_014113775, XM_014113776, XM_014121919, XM_014113280, XM_014121543, XM_547247, XM_014108332, XM_005618108, XM_005617877, XM_014110380, XM_014109582, XM_014112648, XM_014119401, XM_014108327, XM_005630891,
XM_014106546, XM_014108330, XM_005637356, XM_014109255, XM_014109263, XM_014114777, XM_005619522, XM_005618554, XM_005622630

microRNA: cfa-miR-301b
